# protein K29-linked ubiquitination (GO:0035519)

Organism: Homo sapiens
Source: miEAA, GO Annotations indirect mature

microRNAs (152):
hsa-let-7a-5p, hsa-let-7g-5p, hsa-miR-106b-5p, hsa-miR-10a-5p, hsa-miR-1228-5p, hsa-miR-1249-5p, hsa-miR-1252-5p, hsa-miR-127-5p, hsa-miR-1271-5p, hsa-miR-1273h-5p, hsa-miR-128-3p, hsa-miR-1288-5p, hsa-miR-1303, hsa-miR-1321, hsa-miR-136-3p, hsa-miR-149-3p, hsa-miR-149-5p, hsa-miR-15a-5p, hsa-miR-15b-5p, hsa-miR-16-5p, hsa-miR-17-5p, hsa-miR-181a-5p, hsa-miR-182-5p, hsa-miR-1825, hsa-miR-186-5p,
hsa-miR-193b-5p, hsa-miR-195-5p, hsa-miR-19a-3p, hsa-miR-19b-3p, hsa-miR-20a-5p, hsa-miR-20b-5p, hsa-miR-214-5p, hsa-miR-216a-3p, hsa-miR-26b-5p, hsa-miR-27a-3p, hsa-miR-27b-3p, hsa-miR-299-3p, hsa-miR-29a-5p, hsa-miR-302c-5p, hsa-miR-30a-5p, hsa-miR-30b-3p, hsa-miR-30b-5p, hsa-miR-30c-1-3p, hsa-miR-30c-2-3p, hsa-miR-30c-5p, hsa-miR-30d-5p, hsa-miR-30e-5p, hsa-miR-3122, hsa-miR-3143, hsa-miR-3153,
hsa-miR-3158-5p, hsa-miR-3170, hsa-miR-3187-3p, hsa-miR-3190-3p, hsa-miR-32-3p, hsa-miR-3202, hsa-miR-324-3p, hsa-miR-324-5p, hsa-miR-335-5p, hsa-miR-34a-5p, hsa-miR-3529-3p, hsa-miR-3681-3p, hsa-miR-3689a-3p, hsa-miR-3689b-3p, hsa-miR-3689c, hsa-miR-3714, hsa-miR-371b-3p, hsa-miR-377-5p, hsa-miR-383-3p, hsa-miR-3913-5p, hsa-miR-4265, hsa-miR-4283, hsa-miR-4284, hsa-miR-4296, hsa-miR-4297,
hsa-miR-4313, hsa-miR-4322, hsa-miR-4418, hsa-miR-4435, hsa-miR-4437, hsa-miR-4443, hsa-miR-450a-1-3p, hsa-miR-4510, hsa-miR-4524a-3p, hsa-miR-4533, hsa-miR-4642, hsa-miR-4668-5p, hsa-miR-4701-5p, hsa-miR-4728-5p, hsa-miR-4739, hsa-miR-4755-3p, hsa-miR-4756-5p, hsa-miR-4768-3p, hsa-miR-4797-5p, hsa-miR-483-5p, hsa-miR-484, hsa-miR-485-5p, hsa-miR-486-5p, hsa-miR-509-3-5p, hsa-miR-509-5p,
hsa-miR-519d-3p, hsa-miR-532-5p, hsa-miR-541-5p, hsa-miR-543, hsa-miR-548an, hsa-miR-548s, hsa-miR-5572, hsa-miR-5581-5p, hsa-miR-5692a, hsa-miR-5694, hsa-miR-571, hsa-miR-588, hsa-miR-6086, hsa-miR-6127, hsa-miR-6129, hsa-miR-6130, hsa-miR-6133, hsa-miR-615-5p, hsa-miR-628-5p, hsa-miR-6513-5p, hsa-miR-6515-5p, hsa-miR-656-5p, hsa-miR-6733-5p, hsa-miR-6737-5p, hsa-miR-6739-5p,
hsa-miR-6779-5p, hsa-miR-6780a-5p, hsa-miR-6785-5p, hsa-miR-6788-5p, hsa-miR-6796-3p, hsa-miR-6797-5p, hsa-miR-6799-5p, hsa-miR-6812-5p, hsa-miR-6819-5p, hsa-miR-6846-5p, hsa-miR-6848-5p, hsa-miR-6855-5p, hsa-miR-6883-5p, hsa-miR-7-5p, hsa-miR-7106-5p, hsa-miR-758-5p, hsa-miR-7704, hsa-miR-7848-3p, hsa-miR-7977, hsa-miR-8068, hsa-miR-8075, hsa-miR-877-5p, hsa-miR-887-5p, hsa-miR-922, hsa-miR-92a-1-5p,
hsa-miR-93-5p, hsa-miR-96-5p
